Leigh Syndrome due to Mitochondrial Complex IV Deficiency
Homo sapiens, DisGeNET, all sources

UMLS: C1850599
Class: Disease or Syndrome

Score 0.3 or more (36):
TACO1, COX10, COX15, SURF1, BCS1L, NDUFA1, NDUFA2, NDUFA9, NDUFA10, NDUFS1, NDUFS3, NDUFV1, NDUFS4, NDUFS8, NDUFV2, PDHA1, SDHA, SUCLG1, SUCLA2, SCO2, LRPPRC, FARS2, ETHE1, UQCRQ, TTC19,
PTCD3, FOXRED1, IARS2, NDUFA12, NARS2, SLC19A3, GFM2, GFM1, NDUFS7, PET100, PET117

Score 0.1 to 0.3 (1):
- CUTC (cutC copper transporter)
